# Ocular Hypotension

Organism: Homo sapiens
Source: DisGeNET, all sources
Class: Disease or Syndrome

Score 0.1 to 0.3 (1):
ACE

Score below 0.1, mostly text-mined (20):
- C4BPA (complement component 4 binding protein alpha)
- DBP (D-box binding PAR bZIP transcription factor)
- COCH (cochlin)
- EDN1 (endothelin 1)
- IGFBP7 (insulin like growth factor binding protein 7)
- MMP3 (matrix metallopeptidase 3)
- PRNP (prion protein (Kanno blood group))
- PTGER4 (prostaglandin E receptor 4)
- RPS19 (ribosomal protein S19)
- SHBG (sex hormone binding globulin)
- PRDX2 (peroxiredoxin 2)
- TGFB2 (transforming growth factor beta 2)
- TGM2 (transglutaminase 2)
- SELENBP1 (selenium binding protein 1)
- ABCB6 (ATP binding cassette subfamily B member 6 (LAN blood group))
- TBK1 (TANK binding kinase 1)
- CCHCR1 (coiled-coil alpha-helical rod protein 1)
- CARD14 (caspase recruitment domain family member 14)
- OPN4 (opsin 4)
- CDKN2B-AS1 (CDKN2B and CDKN2A antisense cis and trans regulatory RNA 1)

UMLS: C0028841
